# RNA polymerase II C-terminal domain phosphoserine binding

Organism: Gallus gallus
Source: Gene Ontology annotations
Aspect: molecular function
Evidence codes: IBA biological aspect of ancestor; IEA electronic annotation

Binding to phosphorylated serine residues in the C-terminal domain of RNA polymerase II.

Genes annotated directly (5):
- LEO1 (LEO1 homolog, Paf1/RNA polymerase II complex component): enables, IBA
- PCIF1 (PDX1 C-terminal inhibiting factor 1): enables, IEA
- RTF1 (RTF1 homolog, Paf1/RNA polymerase II complex component): enables, IBA
- SCAF4 (SR-related CTD associated factor 4): enables, IBA; IEA
- SCAF8 (SR-related CTD associated factor 8): enables, IEA

Identifier: GO:1990269
Synonyms: RNA Pol II C-terminal domain phosphoserine binding; RNAP II C-terminal domain phosphoserine binding
Parent terms: is a phosphoserine residue binding; is a RNA polymerase II C-terminal domain binding
